Gene set: Heart Attack
Species: Homo sapiens
Database: Enrichr library MAGMA Drugs and Diseases
Set type: genes mapped to variants associated with a trait
Resource: https://github.com/nybell/drugsets/tree/main/DATA/GENESETS

Genes (62):
- TNF (tumor necrosis factor)
- MYLIP (myosin regulatory light chain interacting protein)
- LDLR (low density lipoprotein receptor)
- BDKRB2 (bradykinin receptor B2)
- CD40LG (CD40 ligand)
- CXCL10 (C-X-C motif chemokine ligand 10)
- POR (cytochrome p450 oxidoreductase)
- ACE (angiotensin I converting enzyme)
- UGT1A3 (UDP glucuronosyltransferase family 1 member A3)
- FGF2 (fibroblast growth factor 2)
- ABCG8 (ATP binding cassette subfamily G member 8)
- TGM2 (transglutaminase 2)
- HSPD1 (heat shock protein family D (Hsp60) member 1)
- KIF6 (kinesin family member 6)
- PON1 (paraoxonase 1)
- CYP2C19 (cytochrome P450 family 2 subfamily C member 19)
- TFPI (tissue factor pathway inhibitor)
- HTR3B (5-hydroxytryptamine receptor 3B)
- DPP4 (dipeptidyl peptidase 4)
- ABCB1 (ATP binding cassette subfamily B member 1)
- SOAT1 (sterol O-acyltransferase 1)
- COQ2 (coenzyme Q2, polyprenyltransferase)
- ABCC2 (ATP binding cassette subfamily C member 2)
- ABCA1 (ATP binding cassette subfamily A member 1)
- CYP3A4 (cytochrome P450 family 3 subfamily A member 4)
- CYP2C8 (cytochrome P450 family 2 subfamily C member 8)
- CYP2D6 (cytochrome P450 family 2 subfamily D member 6 (gene/pseudogene))
- MAPK10 (mitogen-activated protein kinase 10)
- SLCO1B1 (solute carrier organic anion transporter family member 1B1)
- LIPC (lipase C, hepatic type)
- ITGAM (integrin subunit alpha M)
- UGT2B7 (UDP glucuronosyltransferase family 2 member B7)
- PIK3CG (phosphatidylinositol-4,5-bisphosphate 3-kinase catalytic subunit gamma)
- SLCO1B3 (solute carrier organic anion transporter family member 1B3)
- CYP2C9 (cytochrome P450 family 2 subfamily C member 9)
- FAS (Fas cell surface death receptor)
- APOE (apolipoprotein E)
- APOB (apolipoprotein B)
- SLCO2B1 (solute carrier organic anion transporter family member 2B1)
- SCARB1 (scavenger receptor class B member 1)
- FDPS (farnesyl diphosphate synthase)
- PLAT (plasminogen activator, tissue type)
- CYP7A1 (cytochrome P450 family 7 subfamily A member 1)
- CETP (cholesteryl ester transfer protein)
- LEPR (leptin receptor)
- MTTP (microsomal triglyceride transfer protein)
- NOS1 (nitric oxide synthase 1)
- AGTR1 (angiotensin II receptor type 1)
- UGT1A1 (UDP glucuronosyltransferase family 1 member A1)
- IL2RA (interleukin 2 receptor subunit alpha)
- BGLAP (bone gamma-carboxyglutamate protein)
- APOA5 (apolipoprotein A5)
- NR1I2 (nuclear receptor subfamily 1 group I member 2)
- HTR7 (5-hydroxytryptamine receptor 7)
- HLA-DRB1 (major histocompatibility complex, class II, DR beta 1)
- ABCG2 (ATP binding cassette subfamily G member 2 (JR blood group))
- AHR (aryl hydrocarbon receptor)
- CYP3A5 (cytochrome P450 family 3 subfamily A member 5)
- HMGCR (3-hydroxy-3-methylglutaryl-CoA reductase)
- SCAP (SREBF chaperone)
- PPARD (peroxisome proliferator activated receptor delta)
- RYR2 (ryanodine receptor 2)
